Isochorismic acid
Homo sapiens, DSigDB

Evidence: text mining of abstracts

Genes named with it (1):
- DNAI1 (dynein axonemal intermediate chain 1): PMID 21595875, 23757404, 20921422, 22466450, 23956412, 20807338
